Organism: Homo sapiens
Source: ChEA3 tissue library, hematopoietic
Content: genes co-expressed with the factor in samples of this tissue

Co-expressed genes (300):
TUBB4BP5, CTD-2526L21.3, PHC1, MTND5P6, AP000889.1, RALGAPA1, CLIC4P2, RAD18, F2RL2, MTND6P8, DHRS4L1, SNX2, MTND6P12, IRGQ, RPL12P11, LRIG1, MTND5P2, INO80, AC009133.22, HMGB1P32, NDUFA5P11, CARM1LP, EIF4A2, GLRXP1, HMBOX1,
RP11-130L8.3, CYGB, AC007395.4, RP11-119H12.1, RP5-1073F15.1, ZFPL1, GCLM, RDX, PLEKHG6, CDK19, NFKB1, LRBA, RP13-198D9.4, PIRT, CNN3, NDUFA5P12, MTND6P18, RP11-100N3.2, RGPD8, LCN6, KLHL14, CTC-523E23.9, ZNF783, FAM74A4, AC114737.3,
APOOP5, RPL7P60, MISP, PSENEN, CTD-2325A15.3, RARS2, RP11-1217F2.17, OSTF1, ZNF33A, FDPSP2, IQCN, CNTNAP5, GRM4, TEKT3, G6PC1, PWWP2A, CCDC28A, HLA-DMB, FDPSP7, GKAP1, SYNM, YY1AP1, NPY, CLMN, HLA-G,
MTND5P29, ILDR1, SLC25A16, AC079807.3, SRSF4, POGZ, AC007347.1, GPLD1, CLDN4, GTF2IRD2B, MTND6P7, RP11-51C14.1, COX6B2, GATAD2B, ZCCHC2, TMEM108, UBE2J1, ADRA1A, YLPM1, TNIP3, PA2G4P1, HSBP1, TAF4, ODAD2, PIKFYVE,
THSD4, NDUFA5P1, WWP1, EIF4HP1, ANKDD1A, SORBS2, BBS9, C16orf95, PHC1P1, ALG2, ATP9B, SRPK2, GTPBP8, ATP8A1, LRRC37A17P, RP11-9J18.1, AC087499.5, KIAA0040, TMPRSS11B, RPL36AP53, ABHD16A, GALNT16, PSPC1P1, CCT6A3P, CTXND1,
STARD6, AQP12B, CLCN3P1, ARGFX, RBM14-RBM4, SLCO4C1, CPA4, SCN2B, RP1-199H16.6, P2RX6, YTHDC1, RP11-532L16.1, DNTTIP2, ZNF610, AC008565.1, GLCCI1, XPA, RAD51AP1P1, BECN1P2, NACA4P, SYCP3, GLRXP3, PDP2, TMED6, TAC4,
CLLU1, FAM156B, EPS8, PKN2, GPM6B, TMPRSS4, ABHD12B, RP11-453D21.1, GNG11, PCDHB11, SLIRP-OT1, VPREB3, SLC36A3, RP11-467J12.2, RAG1, CYTH1, RGPD3, PPM1B, PRELID3A, RP11-1070B7.1, ZNF599, RAP1AP, LETM2, FLJ42102, RPL12P48,
RP11-291L19.1, NPPC, FAM153CP, COLEC11, RBMS3, GRHL2, SCAMP1, RPL7P35, KIF11, COX4I1P1, SRP72P1, RP11-415I12.1, UGT2B10, DUX4L9, SP110, JAK1, CHMP2A, FBXO27, NOTCH2NLA, ARHGEF4, TFIP11, ZBTB35, KCNH5, IP6K2, PIGR,
AC007394.3, MAPK13, ZNF519, AC009784.4, ADRB3, AC016712.1, SYNJ2BP, AC063976.7, SRD5A1, FER1L4, ABCA1, PPP1R3G, ARHGDIG, CEACAM21, SIK2, SPAAR, PRKD1, SFT2D3, MCOLN3, AC013404.1, R3HDM2, VSTM4, AC009245.3, RP11-467J12.4, COL27A1,
PTBP2, HTR1D, PSMD10P2, RDH8, PDPN, NTN5, NT5C3B, CLCN2, DFFB, RGPD6, TSGA13, ZMYM5, CCDC38, PNPLA4, SV2C, HMGN2P39, DRAXIN, ABHD17B, RBMXP1, PPM1A, RP11-440K22.1, PRKX, RP11-43P5.1, PSEN1, CA13,
RP5-964H19.2, FAM156A, CFAP100, GLG1, HAMP, GTF2IRD2, SVOP, FAM169BP, RP1-296G17.3, AC005176.2, ABCG5, DNAL1, COA7, USP9Y, AC002069.5, CCM2, RP5-994D16.11, NKTR, RP4-725G10.4, ASRGL1, CDKN2B, FAM86FP, GS1-114I9.3, SDR39U1, LGSN,
TRIM26, SLC19A4P, CRTAM, RP11-453N18.1, KIF6, NBDY, KDM1A, FAM186A, YWHAQP5, RP11-665C16.8, RP11-167N4.4, SLC2A14, KCNN1, ASGR1, GINM1, RP11-93I21.2, TIPE1, ARPP21, QKI, TVP23A, RP11-44D5.1, KCNH6, TEX15, RP11-717K11.2, PLA2G4D

Transcription factor: ZNF292 (zinc finger protein 292)
